# gon_herm_prsh_P

Organism: Caenorhabditis elegans
Source: WormBase anatomy annotations

Posterior epithelial sheaths of proximal arms, have muscle fibers

Genes expressed here (1):
- lin-12 (lin-12/Notch intracellular domain): WBPaper00002277

Identifier: WBbt:0004218
Parent terms: is a gon herm prsh P
